Disease: Joubert syndrome 4
Species: Homo sapiens
Database: Rat Genome Database disease ontology annotations
Description: A Joubert syndrome that has material basis in deletions of the NPHP1 gene on chromosome 2q13.
Identifier: DOID:0110999
Synonyms: JBTS4; Joubert syndrome with renal defect
Parent terms: is a Joubert syndrome; is a cystic kidney disease; is a retinal degeneration
Evidence codes: EXP inferred from experiment; IAGP association of genotype and phenotype; IGI genetic interaction

Genes annotated directly (3):
- AHI1 (Abelson helper integration site 1): IGI PMID:17409309
- NPHP1 (nephrocystin 1): EXP from CTD; IAGP from ClinVar; IAGP from OMIM; 9 more
- NPHP4 (nephrocystin 4): IAGP PMID:15776426
